bronchiole morphogenesis (GO:0060436)
Mus musculus, miEAA, GO Annotations indirect mature

microRNAs (7):
mmu-miR-17-5p, mmu-miR-1943-5p, mmu-miR-3473a, mmu-miR-31-5p, mmu-miR-185-5p, mmu-miR-882, mmu-miR-20a-5p
